Organism: Drosophila melanogaster
Source: Gene Ontology annotations
Aspect: molecular function
Evidence codes: IBA biological aspect of ancestor; IDA direct assay

Genes annotated directly (2):
- Sirt1 (Sirtuin 1): enables, IBA
- Sirt6 (Sirtuin 6): enables, IDA PMID:35091469; IBA

GO term: histone H3K9 deacetylase activity, NAD-dependent
Catalysis of the reaction: histone H3 N6-acetyl-L-lysine (position 9) + NAD+ + H2O = histone H3 L-lysine (position 9) + 2''-O-acetyl-ADP-D-ribose + nicotinamide. This reaction transfers an acetyl group attached to a lysine residue in H3K9 to NAD, producing nicotinamide.
Identifier: GO:0046969
Synonyms: NAD-dependent H3-K9 histone deacetylase activity; NAD-dependent histone deacetylase activity (H3-K9 specific); NAD-dependent histone H3K9 deacetylase activity
Parent terms: is a histone deacetylase activity, NAD-dependent; is a histone H3K deacetylase activity
